# negative regulation of transcription elongation by RNA polymerase II

Organism: Rattus norvegicus
Source: Gene Ontology annotations
Aspect: biological process
Evidence codes: IBA biological aspect of ancestor; IEA electronic annotation; ISO sequence orthology; ISS sequence or structural similarity

Any process that stops, prevents, or reduces the frequency, rate or extent of transcription elongation, the extension of an RNA molecule after transcription initiation and promoter clearance by the addition of ribonucleotides, catalyzed by RNA polymerase II.

Genes annotated directly (11):
- Nelfe (negative elongation factor complex member E): acts upstream of or within, ISO | involved in, IBA; IEA; ISO
- Nelfb (negative elongation factor complex member B): involved in, IBA; IEA; ISO
- Nelfcd (negative elongation factor complex member C/D): involved in, IBA; IEA; ISO
- Ppp1ca (protein phosphatase 1 catalytic subunit alpha): involved in, ISS; IEA; ISO
- Ppp1r10 (protein phosphatase 1, regulatory subunit 10): involved in, ISS; IEA; ISO
- Parp1 (poly (ADP-ribose) polymerase 1): involved in, IEA; ISO
- Hnrnpu (heterogeneous nuclear ribonucleoprotein U): involved in, ISO
- Cdkl5 (cyclin-dependent kinase-like 5): involved in, ISS
- Sirt6 (sirtuin 6): involved in, IEA; ISO
- Vhl (von Hippel-Lindau tumor suppressor): involved in, ISO
- Nelfa (negative elongation factor complex member A): acts upstream of or within, ISO | involved in, IBA; IEA; ISO

Genes annotated directly: acts upstream of or within, ISO (5):
Axin1, Eapp, Ezh2, Shh, Supt4h1

Genes annotated directly: involved in, ISS; ISO (4):
Hexim1, Recql5, Rnf168, Rnf8

Identifier: GO:0034244
Synonyms: negative regulation of RNA elongation from RNA polymerase II promoter; negative regulation of transcription elongation from RNA polymerase II promoter
Parent terms: is a negative regulation of DNA-templated transcription, elongation; is a regulation of transcription elongation by RNA polymerase II
Regulates: negatively regulates transcription elongation by RNA polymerase II
